Organism: Homo sapiens
Source: Gene Ontology annotations
Aspect: biological process
Evidence codes: IDA direct assay

Genes annotated directly (1):
- CARMIL2 (capping protein regulator and myosin 1 linker 2): involved in, IDA PMID:26466680; IDA PMID:26578515

Further genes annotated to more specific terms (13):
- CAMSAP3 (calmodulin regulated spectrin associated protein family member 3)
- CDC42 (cell division cycle 42)
- FOXJ1 (forkhead box J1)
- FSCN1 (fascin actin-bundling protein 1)
- MSN (moesin)
- MYO9A (myosin IXA)
- NHERF1 (NHERF family PDZ scaffold protein 1)
- OPHN1 (oligophrenin 1)
- PATJ (PATJ crumbs cell polarity complex component)
- RHOA (ras homolog family member A)
- SCRIB (scribble planar cell polarity protein)
- SH3BP1 (SH3 domain binding protein 1)
- SYNE4 (spectrin repeat containing nuclear envelope family member 4)

GO term: establishment or maintenance of monopolar cell polarity
Any cellular process that results in the specification, formation or maintenance of monopolar intracellular organization or cell growth patterns. Monopolar cell organization is directional organization along an axis.
Identifier: GO:0061339
Parent terms: is a establishment or maintenance of cell polarity
Child terms with annotated genes: establishment of monopolar cell polarity (13)
